# positive regulation of pyroptosis (GO:0140639)

Organism: Homo sapiens
Source: miEAA, GO Annotations indirect mature

microRNAs (49):
hsa-let-7a-5p hsa-let-7b-3p hsa-let-7c-5p hsa-let-7g-5p hsa-miR-106b-5p hsa-miR-124-3p hsa-miR-128-3p hsa-miR-138-5p hsa-miR-155-5p hsa-miR-17-5p hsa-miR-186-5p hsa-miR-196a-5p hsa-miR-20a-5p hsa-miR-20b-5p hsa-miR-221-3p hsa-miR-224-5p hsa-miR-26a-1-3p hsa-miR-26b-5p hsa-miR-30a-5p hsa-miR-30b-5p hsa-miR-30c-5p hsa-miR-30d-5p hsa-miR-30e-5p hsa-miR-335-5p hsa-miR-34a-5p
hsa-miR-363-3p hsa-miR-3680-3p hsa-miR-373-3p hsa-miR-374a-5p hsa-miR-375-3p hsa-miR-382-5p hsa-miR-421 hsa-miR-433-3p hsa-miR-4666b hsa-miR-4709-5p hsa-miR-5011-3p hsa-miR-519d-3p hsa-miR-548n hsa-miR-562 hsa-miR-582-5p hsa-miR-6076 hsa-miR-6124 hsa-miR-651-3p hsa-miR-6797-3p hsa-miR-6806-5p hsa-miR-885-5p hsa-miR-888-5p hsa-miR-93-5p hsa-miR-98-5p
